Transcription factor: HEY1 (hes related family bHLH transcription factor with YRPW motif 1)
Species: Homo sapiens
Database: ChEA3 tissue library, liver
Content: genes co-expressed with the factor in samples of this tissue

Co-expressed genes (300):
TEX19, HOXD1, CRH, EIF4EBP2P1, RAD1P1, NDUFS5P2, ISM2, CCL20, FREM1, SPMIP9, CDK2AP2P3, EPOP, ETV4, FAM181A, RMI2, CHCHD2P1, RPS24P17, OTX1, SOX9, ATXN3L, SBK2, SP5, NR5A1, TRH, DHRS2,
SOX12, FOXQ1, SLC12A3, KLHL14, RP11-179H18.5, HOXD4, SCN1A, KDELR1, TSPY5P, GNG4, SNX5, MNX1, CHGB, PAQR8, PYCR1, AC018463.5, TOMM20, NKAIN4, NXPH3, EML4, RSL1D1, NOB1, FGF3, ISL2, TLX2,
PHYHIPL, CHRNA3, ATIC, PPM1H, SP6, CPNE1, CDR2, FARP1, AP000350.8, ASPSCR1, CTD-2542C24.14, STRA6, OR4C16, PPM1G, MADCAM1, SNRPA, ALDH18A1, IGDCC3, B4GAT1, LGR5, MRPS36P2, AURKA, SAMD1, SSC4D, ETV5,
EVX1, NOTUM, POLR1D, PCP4, AIFM3, RPS7, POU4F1, ENTREP3, FOXRED2, RASGRF1, ASCL5, TBX4, ROCK2, GPHA2, FOXK2, DUX4L32, PLAGL2, OXA1L, MAMSTR, ZNF581, POLR3D, CYB5B, GMPR2, ZSWIM5, UBE2V1P3,
S100A1, ZNF503, CNOT9, AP000351.13, LACTBL1, ZNF280A, ZCCHC3, RPL18A, PREB, RPL27, NAT14, RP11-241F15.7, MATN3, PEG3, MAPK3, ARID3A, MYPOP, UBFD1, CTDNEP1, IMPDH1P4, TMEM221, RPL19, MRPL10, RCOR2, KHSRP,
BFAR, RP11-563H6.1, AC068724.1, RPL14, RPS27A, SCGB3A1, TOX3, ADRA2C, CNMD, TRAF6P1, GALR2, SPINDOC, KRTAP19-6, FARSB, TMEM181, COLGALT2, CPSF4L, CMIP, RP11-507F16.1, SMYD5, HABP4, PRPF6, GORASP2, ZNF579, PTBP1,
CARM1, TMEM101, FAM169A, CGREF1, DLX6, CTB-50L17.10, EEF1B2, THAP4, PLCXD1, IER3, MRGBP, PIK3R2, IGF2BP1, RP11-496I2.5, TTLL4, CCT4, RPS20, NRBP1, GFRA3, INHA, CYP11B1, DLX3, PHOX2B, RPS2, RPL23,
CDK4, QPCT, OLIG3, SCAMP5, SCML2P1, CDT1, ROBO1, PLK1, OLA1, KCNK3, RANBP3, STAR, MRGPRX3, FAM171A2, MRPL45, CYCSP6, MZT2B, HK2, MRPS23, FBLN1, HMGA2, METTL9, NKD1, NUCLEOLIN, CACNA1S,
VSX2, FMNL2, EIF5B, ZC3H18, NRSN2, POGLUT2, TAFA5, LRRC59, SNRPB, NT5DC2, BOD1, CCDC86, TGIF2, FRAS1, HOXA3, CEP131, CNTN1, TCF7, PSMB5, SAC3D1, SYP, GFY, KB-1125A3.14, SEC13, PPFIA3,
KREMEN2, TEAD4, SLC6A8, DKKL1, SEPTIN9, PEG10, APEX1, RPS8, CST4, BSG, PIGU, LEO1, IGHV3-30-2, RP11-829H16.1, MFAP2, RPL29, SND1, LIX1, NPM3, HOXA4, ACD, OBSL1, USH1G, NME1, SRC,
CCT7, NME4, VWA5B2, G6PC3, CCNK, RPL7P50, PDE4D, AC008694.2, MAGEF1, CASKIN1, HDAC5, RFXANK, SSUH2, DKK1, USP7, ACTN3, CBX8, EPB41L1, DRC11, MPHOSPH10, GTF2F1, ZNF444P1, EIF3C, DKK2, PCDHB2,
GTF2IRD1, TMEM278, SPATC1L, TOMM34, RALY, SSB, GPR119, PLPPR5, RPL37A, FAAP20, STK25, RP11-45D17.1, APCDD1, ARFGAP1, VPS54, TAS1R1, CYP4F29P, MACROH2A2, PUS1, UTP18, P3H4, SRM, TNNI2, SOX18, FBL
